Organism: Homo sapiens
Source: ChEA3 tissue library, pancreas
Content: genes co-expressed with the factor in samples of this tissue

Co-expressed genes (300):
OCLM TPM3P1 RPL12P20 MTND1P11 MTND4P14 HMGB3P7 HADHAP1 MTND5P26 AAK1 RP5-926E3.1 NPM1P30 MTND5P2 NUTM2HP RLIMP1 RP11-82O19.2 HYDIN2 AC008074.1 OR5AU1 SPRED3 RP11-927P21.12 ATXN7 PCLO RP11-677N16.1 OLA1P1 RFKP1
REV3L DDX3P1 RP11-571F15.2 MTND2P2 MBD5 SOX5 MTCYBP3 MTATP6P11 EBLN2 MAMLD1 RP11-359I18.1 CABS1 FAM167A MTND5P14 RP11-759A9.2 COX6CP13 GPR135 CTD-2325K12.1 RP11-548H18.2 DNAJC19P5 KCNJ6 MTCYBP32 RP11-289A15.1 TAC4 ST18
ZNF774 HNRNPA1P29 RALGAPA1P1 CACNB2 GPR75 HNRNPA1P68 TET2 DAO USF3 RGS7 DSCAM HIVEP1 MAPK6P3 ZDHHC14 ZNF462 IQCN PBOV1 HNRNPA1P15 POU6F2 MORF4L1P1 RP3-425C14.6 AMMECR1LP1 MTCO1P11 MTRNR2L1 MFSD1P1
RPL7P39 TAS2R15P AC012513.4 KMT2C CLIP3 SCN3B RP11-328C8.2 RP11-382B18.5 LRRTM2 AC016549.1 RPL36AP33 CNOT4 PTP4A1P7 MASP2 DNAJC19P1 BP-21201H5.1 ZNF442 PPP2R2B TENM1 PLGLB1 ABI2 DNAJB7 RP11-182I10.1 FTH1P14 RP11-713H12.2
HNRNPA3P10 BRD7P4 RP1-37M3.8 HELZ MTCO3P2 GRIA3 AIG1P1 SUMO2P14 CA10 TAS2R63P KCTD9P5 HSPA8P19 IKZF4 YBX1P8 RP11-365D9.1 MTND4P10 RP3-406A7.5 LRP2BP EP300 RP11-927P21.6 PAICSP1 RP11-573M3.3 HNRNPA1P42 ZNF382 PSMD8P1
HSPD1P11 AP000687.1 NDUFA5P2 IDI2 AC131056.6 CTD-2560C21.1 RP11-1023L17.1 RNF32 INVS RP11-112L18.1 LSM3P4 DYNLT3P1 MTRNR2L6 ASH1L SPIN2A RP11-814E24.3 RP11-174N3.4 ZC3H14 JMJD1C RP1-37N7.6 RP11-834C11.7 RP11-334A14.2 PABPC1P11 MTCO3P17 VEZF1
AKAP6 MTND4LP24 RP11-226E21.4 CEP68 GPATCH2L MTND4LP21 CALM2P2 MTRNR2L12 KCNAB1 RICTOR MTND4P32 BP-2171C21.2 MTND5P15 LRRC37B CACNA1D LHX4 RP11-392A14.9 PHF21A NMNAT2 MTATP6P19 REL RP11-382A20.1 RP11-592P9.3 UHRF2P1 MTND6P32
RP1-232L22__A.1 LHFPL5 MTRNR2L10 RP11-313C15.2 RNF150 LATS1 MTND3P8 ALMS1 ATP6V0A2 C1QTNF7 MTCO3P35 RP11-492I2.1 RP11-950K24.2 NPIPB6 SLC35F4 MTCO2P11 OR1F12P C3orf49 CACYBPP1 MYO16 DIP2C-AS1 RIMKLBP1 RSL24D1P8 RP11-384L8.2 UBE2Q2P8
MAP1B AP000662.9 TRIM33 HNRNPA1P45 SCN8A MTND4LP16 PCDHGA7 OPRM1 RP11-20I6.1 SLC10A5 AC006133.3 SERPINA10 FAM241A RAB3B OR7E162P DNAH6 GNAI1 MTRNR2L11 ENPP1 KB-1907C4.2 RP1-305G21.1 MAGI2 SEC61A2 RP11-367O10.1 LETM2
PPP4R4 PRR14L KMT2A RP11-1113L8.6 RP11-537I16.2 NHLRC2 DTNA ESR2 AC069063.2 RP13-1056D16.2 RP4-791K14.2 NPY6RP ZNF746 CEP126 SPATA6L CTA-298G8.2 DENND4A RP11-668G10.2 WDFY2 ORC4 PTH2R PRLR ATP5MFP6 PDK3 RP11-271K11.5
RP11-427P5.2 FCF1P4 PIAS1 LCOR MTND1P5 AC024067.1 SMG1P1 RP11-332O19.2 LYG2 UBE2V1P1 FRMPD3 AURKC VN1R82P SSBP2 UQCRFS1P3 FKBP1AP2 EIF4A1P8 AURKAP1 MTND4LP3 MBNL2 ACR IRAK1BP1 RP11-5A11.2 CTD-2339M3.1 RP11-400K9.2
GJB7 LHFPL7 RP11-95P9.1 ELL2 RP11-393I2.2 MTCO3P46 UPB1 ZNF585B SETBP1 AGO3 BACH2 TECTA OR7E7P PCM1 RP11-1174L13.2 KCNJ9 AC006355.3 ZNF655 CACNA1C CTC-325H20.7 RIMS2 AC073333.1 NPM1P41 RUNX1T1 MAPK10

Transcription factor: ZNF571 (zinc finger protein 571)
